Set: TG(20:2n6/14:1(9Z)/20:4(5Z,8Z,11Z,14Z))
Species: Homo sapiens
Database: Harmonizome dataset HMDB Metabolites of Enzymes
Link: http://www.hmdb.ca/metabolites/HMDB53357
Set type: metabolite
Association: protein-metabolite associations by manual literature curation
Measurement: association by literature curation

Genes (34):
APOA5, PLB1, CES1, CD36, SLC27A1, PNPLA4, CPT1A, APOC3, APOE, PNLIPRP2, APOB, DGAT1, PNPLA3, LIPA, APOA1, LIPE, PNLIP, CPT2, LIPF, MOGAT2, PNLIPRP1, APOA4, MTTP, CPT1B, LPL,
CEL, DGAT2, MOGAT1, CETP, LIPG, MGLL, LIPC, P4HB, MOGAT3
